# positive regulation of potassium ion import across plasma membrane

Organism: Drosophila melanogaster
Source: Gene Ontology annotations
Aspect: biological process
Evidence codes: IBA biological aspect of ancestor; IMP mutant phenotype

Any process that activates or increases the frequency, rate or extent of potassium ion import across the plasma membrane.

Genes annotated directly (1):
- Wnk (Wnk kinase): involved in, IMP PMID:25086033; IBA

Identifier: GO:1903288
Synonyms: positive regulation of potassium import; positive regulation of potassium ion uptake; up regulation of potassium import; up regulation of potassium ion import; up regulation of potassium ion uptake; up-regulation of potassium import
Parent terms: is a positive regulation of potassium ion transmembrane transport; is a regulation of potassium ion import
Regulates: positively regulates potassium ion import across plasma membrane
